Organism: Homo sapiens
Source: Harmonizome dataset Allen Brain Atlas Prenatal Human Brain Tissue Gene Expression Profiles
Set type: tissue
Association: gene-tissue associations by differential expression of gene across tissues
Measurement: gene expression by microarray

High expression (1641):
BCLAF1, N4BP2L2, CYTH1, RBM25, CAPZA1, CBX1, NACAD, TGM3, SCLT1, HNRNPUL2, BOD1L1, VPS50, IL6ST, FSCN1, DNTTIP2, EPC1, SEPTIN7P2, TAS2R4, LOC389765, LOC441601, UPF3B, DAAM2, RFC1, SEPTIN7, MMP14,
ZNF776, CCDC144A, TCEA1, CCL18, CWC27, RGPD4, ARFIP1, LOC100289026, NOL10, THRAP3, BCL2L1, TNFSF18, CCDC88A, FOSB, ARNT2, CLCN3, BCLAF3, DNAJA1, PLS1, ELF2, DEK, MTURN, MIA2, DDX6, NOAZFP,
SUCO, TSLIG3B, ZNF800, LOC643387, ZC3H6, PHF5A, MALAT1, RUFY2, ABRAXAS2, TAF13, EDN3, SETD2, AKAP17A, ZNF704, CEP57, C3orf36, LIMS3, HP1BP3, CCAR1, SRGAP2, LLPH, CARD6, RSF1, SP4, RBM8A,
KIF5B, GPATCH11, MACF1, LRRC55, FANCC, CCL3L1, DNAJC3, PHF6, PNISR, KCTD9P6, RC3H1, NUCB2, LSM8, POU3F4, ZNF644, U2AF2, DNAJC8, JUNB, USP33, SKIC3, CCL3, FAM107B, ZNF638, IL21, IPO8,
CH25H, AIMP1, LOC392264, YWHAEP5, ZNF254, NKTR, RNF168, ZNF101, ANKRD36BP2, TSLIG2, ZNF326, ZNF840P, FOS, VCPIP1, UTP14A, ZFC3H1, SOS1, TNN, TMTC3, GOLIM4, ANKRD49, DAPK1, RNA28S5, SIAH2, CHD2,
EEA1, CCDC71, EIF4G3, DST, CSPP1, CCDC174, LZIC, SH3GL1, MTDH, TTC14, SMG5, NYAP1, CCL4, VIRMA, GATA2, SP100, SNRNP48, OSM, EPHA5, PAPOLA, SLC30A1, DCAF13P3, CLK1, EIF3J, LOC642929,
DUSP1, HOOK3, PDE6A, MIER1, SLC16A1, CXorf38, MATN4, ZC3H12C, UBE4A, TIPARP, ITGAM, PRF1, SP140, ATF7IP, PYGO1, EFNB1, MTF2, FAF2, ERP27, PTPN11, NIPBL, PSMA3-AS1, TSBP1, ZCCHC10, CHD6,
ZFP36, BAGE3, MYL11, IER2, RANBP2, MRPL47, SAA1, DNAJB11, SOCS4, MDM4, FNBP1L, OTUD3, NYNRIN, RSRC2, ARGLU1, RTRAF, TNNI2, PIP5K1A, TULP3, ANKRD20A12P, DDX10P2, CSRNP1, ENAH, MTCL3, IL6,
CEMIP2, TBX18, ETV3, DHX33, CDV3, ERBB4, IL10, ZNF404, UBE2Q2P1, NUCLEOLIN, TCF12, UGT2B7, RESF1, NBEAL1, FMOD, SGK1, RASSF8, ACTR2, YWHAE, PCBP1-AS1, MBTD1, STAT5B, CLK4, PDZRN3, CD86,
STK10, UBTD2, HTATSF1, SECISBP2L, PCMTD1, FLT1, HSPD1, BROX, DOCK1, LINC01588, NAA16, KLHL25, LRRC70, CEACAM6, PRPF40A, PRKCA, MIXL1, LYSMD1, MXI1, RBM15, CBX3, RBM18, RELL1, NEK1, PUM3,
TAF15, JARID2, ASPN, ZNF765, MESD, FTSJ3, ZNF222, CWC15, TLK2, GIMAP7, USP15, RGS1, CD93, SRPK1, YWHAG, FCN1, LOC442113, CDKN2AIP, ATAD2B, FCGR2A, GCNA, PBDC1, SLC8A1, GPALPP1, ZBTB35,
NOL8, HDIP1, LRIF1, KLF4, OLAH, RAB11B, CANT1, SLC9A4, WASL, PRDM1, ZNF322P1, CEBPZ, CARD16, SEPTIN9, MS4A15, FAM133B, OLR1, CNTLN, WHAMM, ZSCAN31, BIRC2, CARD17P, XAGE3, CTSZ, SPCS3,
SLC4A7, SMCHD1, LOC644422, ZNF587, RWDD1, LIFR, EP300, XIRP2, IGFBP4, UGT2B28, ERO1B, TNFSF10, CXCL2, LOC344593, HAUS3, LOC100294033, STX2, PTPRJ, PPP1R12A, WBP11, URI1, ODR4, ZNF598, LINC01120, ZC3H11A,
PNPLA8, CGNL1, MS4A6A, CEP97, PHAX, CFB, ZNF790, SCARB2, POC1B, UTP3, C1DP3, PSMD2, GADD45B, GTF2A1, ZNF407, ARB2A, TMEM39A, LEF1, MRC2, TRMT13, CDKL3, MIER3, SLU7, NCAM1-AS1, MFSD1,
ATF3, CASP12, HSP90AA1, TMEM59, ASAP1-IT1, UGT2B10, ZNF133, TPR, NFAT5, SOCS3, CHCHD7, KCNMB3, C1QTNF8, DNAJB2, KAT6B, DIPK2B, TAF5L, FXR1, CCDC50, ESCO1, USP49, CD69, ITGB1, TRIP4, ADAMTSL4-AS1,
UGT2B17, SLC26A2, TBC1D26, PARP11, CLEC7A, SCGN, JUN, ZNF561, TNFRSF10A, USP36, APLNR, UGT2B11, XPA, MTSS1, GPATCH2, CSTF2T, GALNT7, ACBD7, PAXBP1, CCNK, RASA2, ARL5B, NIBAN1, IRAK3, ZNF354B,
PDCL2, TXNRD3, SAFB2, CYSLTR1, CPED1, SMAD9, BLOC1S6, MANBA, XAF1, SRFBP1, CSRP3, ROCK1, VEZT, MMP25, PTTG1IP, WDR43, SRSF7, CMKLR1, ZFYVE16, ZNF768, CEP78, RBP7, SLC39A8, PARGP1, EPB41,
CD3G, L1CAM, SF1, APOBEC3G, SMR3B, FRMD6, PPP4R2, LRP6, DNAL4, PHF20L1, CCDC25, ZNF845, DNMT3A, C5AR1, USP1, GAN, MRPL1, SIGLEC11, DRAM1, RETN, PITPNB, CADM4, TLR4, ALG5, NEMF,
LPP, SLAIN1, OGFRL1, NOP58, NBPF8, PEAK1, IL1R1, TCEA2, SLED1, NIFK, ADAMTSL1, DTNA, PBRM1, HNRNPA3, TMEM260, PDE7A, CGGBP1, HRH4, ZNF292, CASP1, ZNF518A, CAVIN4, CRCP, SRP72, METTL25,
LPAR6, SLC45A3, MRPS18C, WBP1L, IGFBP1, DENND6A, TNFSF15, MIA3, RB1CC1, PPIL4, FLACC1, CIPC, ZFAND5, NFKBIA, MTUS1, NAF1, NEXN-AS1, RRP15, CNPY2, PLN, RMP64, HTR1F, NBPF10, GOLM2, MATN3,
CEP70, HUS1B, UCMA, HNRNPH2, RNF144B, GXYLT1, SRGN, DEFB1, LILRB5, CDC26, PURG, SORBS1, CCDC150, PSME4, SNX2, DNM1P46, GPIHBP1, RHAG, MS4A7, RPE, SRRM1, CYP3A5, HNRNPA3P1, TMEM164, RWDD4,
USP48, CT45A6, RAP2C, MBD2, TIA1, ANXA9, DCTN4, PIK3R3, MOSPD1, CGAS, SERP1, CTSG, UBE2D3, RNF111, MSI1, UACA, SYCP3, COL1A1, FCGR3B, ZNF726, DOCK11, PSMA1, HSPA4, KIN, LPGAT1,
PMM2, ITIH2, PRPS1L1, S100A8, TFPI2, LUM, GRK7, NR1H4, KRTAP4-2, TAF8, F13A1, ANKRD26, ABCA9, MRPL13, ZNF512, YPEL5, SAMSN1, C3AR1, AIF1, HNRNPA0, PARN, ZNF600, TFRC, MS4A4A, NFXL1,
FKBP8, CAMSAP2, PAPSS2, ID3, BMP6, TEK, NPHP3, FLI1, DSE, RBM22, NFKBIZ, SNRPEP4, SUPT16H, CCL8, PLA1A, CT45A1, SLC47A1, CCSER2, IFT81, SULT1C2, ZNF830, METTL2B, RASSF4, LY96, PPP2R5E,
TACC1, PTGS2, SNX12, RSRC1, PPHLN1, ERCC8, KIFBP, SARNP, PIGY, EVI5, UBE2E1, CD163, BLOC1S5, PDK4, PPP3R1, TMEM236, GNRH1, CLEC4E, PCDH12, RIOK1, GPNMB, CD300LF, TMEM87B, ATP10D, TMEM33,
PTH, ST8SIA5, TCF4, COL18A1, ALG10, YTHDC1, MS4A6E, ARHGEF7, ZNF558, HBB, CHORDC1, BMS1P1, ATF7IP2, ANGPTL5, SESN3, EPB41L2, CEMIP, PRPF19, ANXA13, PIGF, RPF1, CFHR3, S100A12, SELE, SNAP23,
SFTPB, TYMP, MRC1, CPD, CCDC91, TAF1, COL15A1, ZNF22, VAMP8, EQTN, CTSC, CXCL12, FAM124B, ITGA11, ZNF84, LOC100131360, RDX, GIMAP1, SPP1, MSH3, LINC00597, CWC22, EOGT, TOB1, CD52,
PDS5B, NHLRC2, ITGA6, CA5B, CCDC47, CLEC9A, MTIF3, BDP1, C1orf162, SHCBP1, RGPD1, AGR2, LCP1, IKZF2, ADAMTS1, EGR1, IL7R, MGAT4D, FYB1, PAGE2B, BMP5, TGFBR1, MAN1A2, FSIP2, PRP4K,
RASSF3, TGFBR2, FIP1L1, C2CD4B, TAS2R1, CFH, APOBEC2, CHD9, DNM2, HPGDS, CEP89, RBAK, MAP3K13, CTAGE10P, ZNF430, KDM7A, PLS3, OLFML2A, ERCC6L2, IQUB, GMFG, ZBED5, TBC1D15, MTMR1, LINC00515,
XKR7, MARCO, CEBPB, OLFML1, IL1RN, LOC653513, NCAM1, NOS1AP, PTGS1, OR51E1, IQCF6, PRRX1, DEFA4, VASH2, UGGT2, EML4, EYA1, RFX7, TET2, LIPC, CYP3A7, CALHM3, EIF2AK2, G3BP1, C1S,
ID1, MAP10, PAGE2, SPACDR, GARIN1B, TCEAL8, HTRA3, TMED5, LYSET, RNF216P1, PIAS2, FKBP11, MPO, MAP4K5, GRK2, LAMA2, CCL14, TRIM38, PRR14L, PPP4R3B, OSR1, ZNF345, SULT1E1, KRR1, KDM2A,
PFDN1, FGD3, NCF2, ZDHHC18, ZMAT1, PAWR, ZNF525, RNASE10, TRIM23, RBM47, PDCD7, PPP2R2A, N4BP2, SLC15A4, BTG2, TLR7, SQOR, PPM1F, LOC100132658, UBR7, CYTH4, FAM74A1, NBPF15, TLR6, GOLPH3,
MAGOH, SF3B6, TRIM52, ATR, LYVE1, HERPUD1, SP8, PFN2, HECA, BMI1, PPME1, SYT14, PSMA3, RPS7, BNIP2, KLF6, KMT2C, LDAH, CAVIN2, MMRN1, PTPN1, DUOXA2, S100A9, LINC00471, CLEC2B,
CTAGE6, DDX3X, OMD, CCDC43, LARP1B, YLPM1, C16orf89, PPM1K, ZEB1, NME8, PCDHGB3, TRABD2B, ZZZ3, GBP5, CTAGE15, FBN1, BCL2A1, FABP4, ASXL3, SYCP2, MSH4, PDE4DIP, CXCR2, LAMC3, ITGA8,
PDE12, SLC12A2, GFAP, FCGR1BP, ANAPC10, ATOH8, RALBP1, IFI44L, EIF5, YME1L1, BMX, EPSTI1, ARHGDIA, SSB, PLA2G7, WASF2, CD276, SHE, P2RY14, FKBP5, ALX3, ARL11, PRRX2, SUB1, FAM13A-AS1,
AGGF1, PDGFRA, SKOR1, MNAT1, SEPTIN11, CTAGE11P, APCDD1, COL3A1, PXDN, GPATCH8, EDNRA, ZNF106, PRR32, DAB2, CPZ, SLC9A9, CIITA, DPT, MAF, CTSS, DNAJC2, MIMS1, TPRG1, ETFBKMT, SLPI,
TLR2, LINC00473, OR13C4, LINC00475, TTR, SIGLEC9, HSP90B1, ABCA4, MNDA, ZC2HC1B, IPO7, DENND2D, CHURC1, CXCL8, SMG1, FAM120AOS, LIPA, SPATA6L, YTHDF3, SAMD9L, ZBTB10, ADGB, C1QA, TIAL1, KRABD4,
PROCR, CEBPD, TBX15, DSP, COL12A1, NVL, UBL4B, RCOR2, NAMPT, APC, ERLIN1, TNIP1, LOC283588, SREK1, PUM2, UTP20, GZMK, CTAGE4, SPPL2A, ALPK3, CFL2, ERLEC1, NID2, TMED10, SNRPD1,
S100A4, ACP3, SIX1, CRIPTO, ZRANB2, HEMGN, DEPP1, HDX, SLCO5A1, AP1S2, IL1B, LRRC19, CYLC2, ARL4A, PDZK1IP1, TRAM1, MYOZ1, FOXD2, ALDH1A1, UNC13B, EFCAB14, NEK3, TLR3, CHD3, WDR48,
CASP4, ZNF614, LARS1, COLEC12, ZNF484, OGN, TOR1AIP2, STT3A, CENPB, SMG1P7, ANKRD36B, BATF, CNN1, GAB3, ADGRF5, MMP21, SYNE2, MYCT1, TNFRSF11A, ZNF491, OBI1, ABCD3, CTAGE9, SCYL3, TMC8,
MT1X, CYLC1, POFUT4, SLC6A20, MIRLET7BHG, TTN, USP16, COL5A2, CCN4, VASP, ARRDC4, TAOK1, RNASE6, LILRB3, POLK, NMI, CRIPTO3, CCR1, ADORA3, ZMYND11, CRYGN, C1QTNF6, DENND3, EVI2B, RPL17P50,
ULK4, KCTD9, GOLGA6L9, WSB1, DLX6-AS1, F10, GPD1, FCRL1, CCDC141, C1orf54, RUNX1, GOLGA6L1, CLHC1, LAPTM4A, FCGRT, APOL4, PTPN6, CD151, ARFGEF2, ATAT1, FRYL, PSIP1, LOC341378, ZC3H7A, TRPM7,
GTSF1, TGFB3, TBC1D10C, SLC2A7, TMEM161B, EMP1, LINC00921, MMP13, PAGE5, DAPP1, PLEK, AGT, LCA5, THBS2, TBC1D19, SFT2D2, MAGI3, ZCCHC9, STX7, EMILIN2, XIST, TBX3, EIF5A, EGFL6, ZFP36L1,
UNC45B, MRGPRF, ADAP2, VNN2, IDI1, CCDC136, FPR1, CFI, SGTB, GOLGA8O, TREH, CBX4, PLSCR1, ATP11B, CD14, ARRDC3, ZNHIT6, KATNBL1, ITIH5, VPS37B, LRRC17, CAVIN1, BST2, COL1A2, LRRC37A4P,
MRE11, AFP, LAMA4, YTHDF2, CCDC88B, PLVAP, ATP6AP2, MOB4, ASH1L, PNPT1, LGALS12, SLCO6A1, ADRB2, GPBP1, SSBP1, DDX59, SMPX, GIMAP5, METTL18, LHX3, VAMP3, RAB3IL1, CD28, ZNF507, CEP290,
ZNF100, IVL, COPZ2, TCEAL5, ZNF287, PTGDS, KCTD11, ICAM3, FAM162B, FCGR3A, ACACB, MIDN, IFI30, RRBP1, LOC440895, GJB2, ASB7, MOGAT2, KAT6A, GPR183, ECSCR, PLAC8L1, IQGAP1, TMPO, TIPE2,
LARP4, SLC4A1, UBA6, MATR3, SIGLEC14, CSTA, SZRD1, RECK, COL6A2, KIRREL3, KTN1, ACTL8, C7, CASP5, LRRC18, LINC01249, DIAPH2, LOC729305, SET, NBN, DLL4, GFM1, CYBB, LINC02249, YTHDC2,
CD53, LAMB1, BPIFA1, TOX2, HJV, PCF11, KRIT1, PPFIBP1, SPDL1, LOXL2, CALCOCO1, RIGI, PPP6C, SRPX2, REEP3, TLR1, FAP, STK38L, CLN5, LOC646903, CD68, EMCN, LY75, RBM39, RPS6KB1,
ASCC3, POGLUT2, HHATL, ZNF624, APOL2, CD36, MOCS1, A2M, PIK3CG, C11orf16, PPFIA1, LEPR, CLIC2, CALML6, RAC2, MSR1, TWIST2, ITGB1BP2, RGS18, ATAD1, TAB2, ATPSCKMT, SLC43A1, NR4A1, SLC30A2,
LSM14A, CCDC152, ZNF559, TSN, GIMAP8, SRSF3, ZBTB41, PTEN, MGC24103, DCP2, SELENOV, MTREX, QKI, FBN2, ATOSA, IFITM1, CLEC4A, ANGPT2, CMTM7, SCUBE2, TDRD1, MARCHF5, MIR9-3HG, PIGA, WDR86-AS1,
B3GNT5, FGFR1OP2, MYO7A, SERPIND1, VSIG4, SNRPG, MED23, FMO2, NUP58, NAA50, ADAM22, PGRMC2, ALOX5AP, APOC2, SLF2, ZBED8L, PBX2, PLEKHG7, ZNF334, SLC13A4, PRR5L, PPP1R1C, HCK, MTHFD2L, SFMBT2,
ASPRV1, PTGFR, CYP1B1, FOXC1, LOC728175, ERP44, IL1RAPL2, ZFR, PLA2G4A, TPM1, TCL1A, FAM74A4, DHRS9, GPX8, PDIK1L, SENP6, CCDC59, MT1B, RHBDF2, TXNDC16, KAT2B, HSPE1, ZNF267, TNFAIP8, CCL2,
FBXL19-AS1, FGL2, TCF7L1, MIR100HG, CNIH4, ENTPD1, ADAM10, COL13A1, SPDYE5, CD5L, RWDD3, SLC7A11, SCML1, TXNDC15, ANKRD22, MLLT10, TREM2, MED7, IGSF6, TTC21B, EXOC5, PPP4R3A, TICAM2, HUS1, TWIST1,
DLC1, SLC49A3, GBP2, AHSP, SERPINB1, HAPSTR1, SH2D1A, CXCL16, TOP3B, EHBP1, MERTK, FBXL17, GPBAR1, NFE2, RICTOR, CD33, PRND, ECM2, FOLR2, HNRNPU, IL15RA, MLC1, ANXA1, ZBTB16, CRACD,
UNCX, WASHC4, ATP6V1G1, ZNF311, MPHOSPH10, RASSF9, LRCOL1, PCOLCE, ZNF718, DNASE1L3, LSM3, LOC100132356, STPG4, WNK4, MFN2, LTB, HSPE1P7, OSTF1, MPEG1, TAMALIN, CSNK1A1P1, DDX1, MRPL35, GIMAP2, FNBP1,
BATF2, OLFML3, LRRC25, ZNF425, ITGB2, ARHGAP25, PGA3, LPAR1, FRG1, FHL5, SPRTN, HBZ, ABCG2, BARHL2, CSNK1G3, IQCF2, KLF15, SFXN2, C11orf96, TMEM132C, CREBZF, ZNF268, HAVCR2, P2RY13, B4GALT1,
APRG1, RHOD, ACTG2, CLEC1B, REST, VAMP5, GYPB, TDRG1, PLAC8, GOLGA4, ARID1B, PPIG, CEP350, CYTL1, TRABD2A, KIAA1586, TBC1D12, CCL13, CCR7, ARHGAP45, HPS5, LOC339803, PDCD10, RBMS3, SLC16A9,
STEEP1, TFEC, NAB1, ACTN4, ZNF180, ZKSCAN4, ARHGAP29, ADGRA2, KMT2A, KIAA1210, SRSF4, FSAF1, ITM2A, DLX1, PHF21A, MTR, KLHL28, FRZB, PDIA3P1, ABCC9, PLBD1, MT1G, MSX1, ZNF519, H19,
PCNP, SUSD3, SUZ12, PLSCR4, ACTA2, RNF13, LOC400756, SLC6A13, OSCAR, TXLNA, PFDN6, IFNGR1, AFAP1-AS1, QSER1, NFIB, CD48, TRIM8, LSM14B, LEAP2, TLE5, TYW3, NOG, MXRA5, C9orf43, HKDC1,
EPB42, APBB1IP, CUL4B, LILRB4, PLXDC2, RNASE2, GTF3C6, AZI2, CITED2, TYROBP, ANXA4, HSPA12B, C1QB, ITGBL1, S100A11, IFI16, HNRNPCL1, UBTD1, SHLD1, HLF, ICAM1, C1D, PIWIL3, CTSK, PSMA4,
MGP, ERCC5, PDE4D, C1QTNF3, THAP2, TRIM63, IL2RG, PDIA3, PHLPP2, CTSLP6, LINC00896, KCNJ2-AS1, HBG1, ALAS2, CCDC125, DEFA3, IRAK1BP1, SLFN5, ZMYM1, NCF4, RAB11FIP3, MUSTN1, SMARCC1, MIR646HG, ADRB3,
EBLN2, LOC100130938, FOXF1, COX7B2, HBM, C8orf44, MT2A, EIF1AX, RERGL, RBP3, ZNF234, CAST, RBBP4, HUWE1, PROS1, REPS2, TM4SF1, ENOX2, TASL, RASAL3, AQP9, IL3RA, ZKSCAN8P1, EPAS1, ZNF480,
SLC5A1, SPINK5, EGFLAM, PCM1, BTN1A1, ADGRF5P2, ZNF681, CD40, ACP5, TCEAL9, TGFBR3, CACYBP, ACSM5, NFYB, SOX17, RIPOR2, CD74, C11orf86, USH1C, FGR, APH1A, LCA5L, GIMAP4, MIX23, MITD1,
TBX2, GOLGA6L5P, NPL, IKZF1, GRAMD2B, FASTKD3, CKMT2, DDX52, LOC100190986, SLC2A12, DDX10, ADAMTS6, IER3, TP63, TNFRSF11B, DBT, PSMA6, MSN, TSPEAR, UNC5B, NLRC4, CARD8, SLC38A12, MR1, TWF1,
MIB1, CCDC14, LRRC8A, RNASE1, LY6G5B, RARRES1, SYNCRIP, CCL19, DNAH12, TEFM, HCFC2, LARP7, CCDC66, IFIT2, STAT6, TRAM2-AS1, SLC25A34, ACAP2, ZNF649, CCDC191, GALNT12, FMR1NB, DTWD2, PDZK1, FIRRE,
ATP12A, RS1, SNRPE, OR4F21, CSF2RA, TMTC4, SLC6A16, KDELR3, PPP2R3C, DCUN1D4, NAA11, BHMT2, GAS2L3, TLCD2, SLC22A6, DYNC1I2

Set: SG in temporal polar cortex
